Organism: Homo sapiens
Source: Gene Ontology annotations
Aspect: cellular component
Evidence codes: IBA biological aspect of ancestor; IDA direct assay; IPI physical interaction; TAS traceable author statement

Genes annotated directly (3):
- COL9A1: part of, IPI PMID:27897211; IDA PMID:8660302; TAS PMID:9707347; IBA
- COL9A2: part of, TAS PMID:10364514; IPI PMID:27897211; IDA PMID:8660302; IBA
- COL9A3: part of, IPI PMID:27897211; TAS PMID:8586434; IDA PMID:8660302; IBA

GO term: collagen type IX trimer
A collagen heterotrimer containing type IX alpha chains in alpha1(IX)alpha2(IX)alpha3(IX) trimers; type IX collagen triple helices associate to form a structure that links glycosaminoglycans to type II collagen fibrils.
Identifier: GO:0005594
Parent terms: is a FACIT collagen trimer
